Set: Myxoma
Species: Homo sapiens
Database: Harmonizome dataset DisGeNET Gene-Disease Associations
Link: https://www.disgenet.org/browser/0/1/0/C1960546
Set type: disease
Association: gene-disease associations curated from genetic association studies
Measurement: genetic association by data aggregation from genome-wide association and other genetic association studies

Genes (76):
- PIK3CG (phosphatidylinositol-4,5-bisphosphate 3-kinase catalytic subunit gamma)
- MICAL2 (microtubule associated monooxygenase, calponin and LIM domain containing 2)
- MEF2D (myocyte enhancer factor 2D)
- CTU1 (cytosolic thiouridylase subunit 1)
- NEFL (neurofilament light chain)
- PIK3CA (phosphatidylinositol-4,5-bisphosphate 3-kinase catalytic subunit alpha)
- VIM (vimentin)
- TP53 (tumor protein p53)
- STAT1 (signal transducer and activator of transcription 1)
- PDGFRA (platelet derived growth factor receptor alpha)
- AGAP2 (ArfGAP with GTPase domain, ankyrin repeat and PH domain 2)
- THBD (thrombomodulin)
- IRF7 (interferon regulatory factor 7)
- MYC (MYC proto-oncogene, bHLH transcription factor)
- MUC1 (mucin 1, cell surface associated)
- TYMP (thymidine phosphorylase)
- GH1 (growth hormone 1)
- IL10 (interleukin 10)
- MYH8 (myosin heavy chain 8)
- PLA2G2A (phospholipase A2 group IIA)
- TYK2 (tyrosine kinase 2)
- SERP2 (stress associated endoplasmic reticulum protein family member 2)
- IGF1 (insulin like growth factor 1)
- RAB3A (RAB3A, member RAS oncogene family)
- GPT (glutamic--pyruvic transaminase)
- GNAS (GNAS complex locus)
- ZNF668 (zinc finger protein 668)
- BCL7C (BAF chromatin remodeling complex subunit BCL7C)
- PRKAR1A (protein kinase cAMP-dependent type I regulatory subunit alpha)
- PCNA (proliferating cell nuclear antigen)
- GDNF (glial cell derived neurotrophic factor)
- HOXB13 (homeobox B13)
- CCL3 (C-C motif chemokine ligand 3)
- HAND1 (heart and neural crest derivatives expressed 1)
- MIB1 (MIB E3 ubiquitin protein ligase 1)
- MUC5AC (mucin 5AC, oligomeric mucus/gel-forming)
- KIT (KIT proto-oncogene, receptor tyrosine kinase)
- MTDH (metadherin)
- MIA (MIA SH3 domain containing)
- SAMD9 (sterile alpha motif domain containing 9)
- HMGA2 (high mobility group AT-hook 2)
- HIF1A (hypoxia inducible factor 1 subunit alpha)
- RTBDN (retbindin)
- FLVCR1 (FLVCR choline and heme transporter 1)
- PIK3CB (phosphatidylinositol-4,5-bisphosphate 3-kinase catalytic subunit beta)
- MEFV (MEFV innate immunity regulator, pyrin)
- NLRP3 (NLR family pyrin domain containing 3)
- FUS (FUS DNA/RNA binding protein)
- IL6 (interleukin 6)
- CASP3 (caspase 3)
- PIK3CD (phosphatidylinositol-4,5-bisphosphate 3-kinase catalytic subunit delta)
- ARSD (arylsulfatase D)
- VKORC1 (vitamin K epoxide reductase complex subunit 1)
- DHX9 (DExH-box helicase 9)
- EPHB2 (EPH receptor B2)
- PHLPP2 (PH domain and leucine rich repeat protein phosphatase 2)
- CALB2 (calbindin 2)
- CWC15 (CWC15 spliceosome associated protein)
- CASP8 (caspase 8)
- VEGFA (vascular endothelial growth factor A)
- PRKACA (protein kinase cAMP-activated catalytic subunit alpha)
- MMP2 (matrix metallopeptidase 2)
- TIPE2 (TNF alpha induced protein 8 like 2)
- NHERF1 (NHERF family PDZ scaffold protein 1)
- CCL2 (C-C motif chemokine ligand 2)
- AKT1 (AKT serine/threonine kinase 1)
- SERP1 (stress associated endoplasmic reticulum protein 1)
- SMUG1 (single-strand-selective monofunctional uracil-DNA glycosylase 1)
- CCR5 (C-C motif chemokine receptor 5)
- MUC2 (mucin 2, oligomeric mucus/gel-forming)
- MAPK3 (mitogen-activated protein kinase 3)
- CTTNBP2 (cortactin binding protein 2)
- CD274 (CD274 molecule)
- CYP2C9 (cytochrome P450 family 2 subfamily C member 9)
- IFIT5 (interferon induced protein with tetratricopeptide repeats 5)
- UFD1 (ubiquitin recognition factor in ER associated degradation 1)
